# NPAS4 human tf ARCHS4 coexpression

Organism: Homo sapiens
Source: Enrichr library ARCHS4 TFs Coexp
Set type: genes whose expression correlates most with the named gene across public RNA-seq samples
Resource: http://amp.pharm.mssm.edu/archs4

Genes (299):
ABC13-48559800H2.1, ABCC8, AC011742.3, AC026369.1, ACTL6B, ACVR1C, ADGRA1, AL049829.1, ALKAL1, AMER3, ANAPC13, ANKS1B, ANO3, ANO5, ARFGEF3, ARHGEF9, ASRGL1, ASXL3, ATAT1, ATL1, ATP9A, BCL7A, BEX1, BEX2, BMERB1,
BMS1P15, BRS3, BTBD18, BTBD8, CACNA1C, CACNB2, CADPS, CALR4P, CCNB1IP1P1, CD200, CDH10, CDK5R1, CELF3, CELF4, CELSR3, CEP126, CEP15, CFAP20, CFC1B, CH17-296N19.1, CHGA, CHGB, CISD1, CNIH3, CNOT4,
CNTNAP3P5, CPE, CRHR1, CRMP1, CRYBA2, CTC-459F4.6, CTC-507E2.2, CTD-2207O23.12, CTTNBP2, CUX2, CXXC4, DDIT4, DISP3, DIXDC1, DNAJC12, DNM1P51, DOCK3, DPP6, DSCAML1, EDN3, EGR1, EGR4, EIF2B2, ELAPOR1, ELL2,
ELL2P1, EML6, ENC1, ENTPD2, ERC1, ERICH6B, ERO1B, EXOC3L1, F10, FAM47E, FGF13, FOXO3B, FOXP2, FRRS1L, FSD1L, FTO, GABRA5, GABRB3, GAD2, GCG, GIPR, GK5, GLRA1, GLRA2, GLRA3,
GLUD1P3, GNAO1, GOLGA7B, GOLT1A, GPR12, GPR155, GPRASP2, GRIA2, GRIA3, GRIN2B, GRM2, GSTA4, GTF2IRD1, HADHAP1, HCN3, HECTD4, HILPDA, HK2P1, HNRNPA3P12, HSD17B14, HSPE1P16, HTR1E, HYDIN2, IGFBPL1, INSM1,
INTS12, IP6K2, IQCJ-SCHIP1, IQCN, ISL1, KALRN, KBTBD6, KCNA5, KCNB2, KCNH6, KCNK16, KCNMB2, KCTD4, KRT18P17, KRT18P21, KSR2, LAMP5, LASP1NB, LINGO2, LRRC49, LRRC7, LRRTM1, LRRTM2, MAGI2, MAPK4,
MARCHF4, MATCAP1, MBOAT4, MED31, MEIS1, MEIS2, MLLT11, MN1, MOB1B, MTMR7, MTX1LP, MYT1L, NECAB2, NECAP1, NELL1, NEURL1, NEXMIF, NFASC, NIM1K, NKX2-2, NOL4, NREP, NSG2, NUDT6, NVL,
ODR4, OR13I1P, PACRGL, PAK3, PALM2AKAP2, PALS2, PAPOLA, PAX6, PBOV1, PCDH17, PCLO, PCSK1N, PCSK2, PDE1B, PDZD2, PER2, PER3, PLPPR5, PODXL2, POU6F2, PPP1R9A, PPP2R2B, PPY, PPY2P, PRDX3P4,
PTPN5, PTPRN, PTPRN2, PTPRT, RAB2A, RAB39A, RAB3A, RAB3B, RAB3C, RAB6C-AS1, RAI2, REEP1, RFX6, RGS4, RGS9, RIMBP2, RIMKLA, RIMS2, RIN2, RP11-263K4.1, RP11-305O4.2, RP11-346M5.1, RP11-472I20.5, RP11-544O24.2, RP11-552F3.12,
RP11-665C16.1, RP11-747H12.7, RP11-758N13.3, RP11-762I7.5, RP4-633I8.3, RPS2P44, RSPH14, RTN3, SAMD5, SCG2, SCG3, SCG5, SCGN, SCN3B, SERTAD4BP, SEZ6, SLC30A8, SLC44A3, SLC7A14, SLC7A2, SLC7A8, SLITRK1, SPATA33, SPTY2D1, SSR4,
SSTR1, SSTR2, ST18, ST8SIA3, STAG3L4, STOML1, STX1A, STXBP1, SUSD4, SVOP, SYNDIG1L, SYNGR4, SYT16, TBCB, TBX6, TCEAL7, TERF2IP, TLCD3B, TM2D3, TMEM130, TMEM14A, TMEM200A, TMEM222, TMEM263, TMEM8B,
TPMTP1, TSPAN7, TTC9B, TTR, TUBA1A, TUBB2A, TUSC3, UBE3AP2, UCN3, UNC13A, UNC80, UNK, USP27X, VLDLR, VWA5B2, WNT4, ZCCHC12, ZNF12, ZNF236, ZNF331, ZNF462, ZNF483, ZNF502, ZNF555
